# impaired muscle contractility

Organism: Mus musculus (genes given as human orthologs)
Source: Harmonizome dataset MPO Gene-Phenotype Associations
Set type: phenotype
Association: gene-phenotype associations from phenotyping studies of knockout mice
Measurement: association by various assays depending on phenotype

inability or reduced ability of a muscle to shorten or to develop increased tension (Mammalian Phenotype Ontology, MP_0000738)

Genes (186):
ACE2, ACTA2, ADCY6, ADIPOQ, ADM, ADRA1A, ADRA1B, AIFM1, APEX1, APLN, APLNR, ARHGEF12, ARSB, ASIC2, ATE1, ATP1A1, ATP1A2, ATP2A1, ATP2A2, ATP2B4, BCAR1, CACNA1C, CACNA1S, CACNA2D1, CACNB1,
CASQ1, CASQ2, CAV1, CAV3, CDC42, CERT1, CHRM2, CHRM3, CHRM4, CHRNE, CISD2, CKM, CLCN1, CLIP3, CLU, CNOT3, COL1A1, COL6A1, COL6A3, CORIN, COX7A1, CREM, CSRP3, CTNNA3, DES,
DLG1, DMD, DMPK, DNM1L, DST, EFNA1, ENTPD1, EP300, FGF2, FHOD3, FKBP1A, FOXJ3, GIPC1, GJA1, GJC1, GLRX3, GRK2, HAND2, HBEGF, HCN4, HEY2, HOPX, HPRT1, HSPB8, IDUA,
IER3, IL10, IL18, IL6, IRAG1, IRX4, ITGB3, IVNS1ABP, JPH1, KCNA5, KCNJ11, KLF15, KLK3, KRAS, KY, LAMA4, LAMP2, LDB3, LEP, LEPR, LIMS2, LMNA, MAP3K1, MAPK1, MAPK14,
MAPK8, MB, MED30, MEF2C, MIR208A, MIR22, MMP9, MSTN, MTMR14, MYBPC3, MYH1, MYH10, MYH11, MYH4, MYH6, MYL2, MYLK2, MYLK3, MYOZ2, NBEA, NCF1, NDUFS6, NEDD4L, NEK6, NGF,
NKX2-5, NOL3, NOS1, NOS3, NR1H2, NRG1, NRTN, P2RY6, PAX3, PDK2, PDLIM3, PLAT, PLCE1, PLIN5, PNPLA2, PPARGC1A, PPP1R13L, PRKG1, PTPN11, RAF1, RBM20, REN, RXRA, RYR1, RYR2,
RYR3, S100A1, SCN4A, SCN5A, SGCA, SHC1, SLC2A4, SLC4A1, SLC6A4, SLC6A6, SLC8A1, SMAD7, SMTN, SMTNL1, SOD1, SOD2, SPEG, SPP1, SRL, SYNC, SYPL2, TBX20, THBS4, THRA, TIMP3,
TNNT2, TPH1, TRIM72, TRPM2, TTN, TXNIP, VAV3, VCL, VEGFA, XIAP, XIRP1

Link: http://www.informatics.jax.org/searches/Phat.cgi?id=MP:0000738
